Organism: Mus musculus
Source: Alliance of Genome Resources curated wild-type expression
Aspect: anatomical structure

Genes expressed here (12):
- Ifit1 (interferon-induced protein with tetratricopeptide repeats 1): (TS28, RNA in situ)
- Cxcl12 (C-X-C motif chemokine ligand 12): (TS28, RNA in situ)
- Cfh (complement component factor h): (TS28, RNA in situ); (TS26, RNA in situ)
- Kpna2 (karyopherin subunit alpha 2): (TS28, RNA in situ)
- Gsn (gelsolin): (TS28, RNA in situ)
- Loxl2 (lysyl oxidase-like 2): (TS28, RNA in situ)
- Emilin1 (elastin microfibril interfacer 1): (TS28, RNA in situ)
- Mgp (matrix Gla protein): (TS28, RNA in situ)
- Col6a1 (collagen, type VI, alpha 1): (TS26, RNA in situ); (TS28, RNA in situ)
- Prokr1 (prokineticin receptor 1): (TS28, RNA in situ)
- Actc1 (actin, alpha, cardiac muscle 1): (TS26, RNA in situ)
- Dcn (decorin): (TS28, RNA in situ); (TS26, RNA in situ)

Further genes annotated to more specific terms (2):
- Olfml3 (olfactomedin-like 3)
- Serpinf1 (serine (or cysteine) peptidase inhibitor, clade F, member 1)

Structure: renal cortical fibroblasts
Identifier: EMAPA:31288
Parent terms: part of renal cortical interstitium
Child terms with annotated genes: peritubular fibroblasts of cortex (9); periarterial fibroblasts of cortex (13)
